Organism: Homo sapiens
Source: miEAA, miRTarBase mature

microRNAs (41):
- hsa-miR-1178-5p
- hsa-miR-1182
- hsa-miR-1251-3p
- hsa-miR-186-3p
- hsa-miR-218-2-3p
- hsa-miR-2681-5p
- hsa-miR-29b-2-5p
- hsa-miR-3148
- hsa-miR-3175
- hsa-miR-3179
- hsa-miR-3202
- hsa-miR-335-5p
- hsa-miR-3671
- hsa-miR-3926
- hsa-miR-423-3p
- hsa-miR-4476
- hsa-miR-4668-5p
- hsa-miR-4716-3p
- hsa-miR-4723-5p
- hsa-miR-4753-5p
- hsa-miR-4762-5p
- hsa-miR-500a-5p
- hsa-miR-501-5p
- hsa-miR-5698
- hsa-miR-580-3p
- hsa-miR-584-5p
- hsa-miR-607
- hsa-miR-651-3p
- hsa-miR-6731-5p
- hsa-miR-6783-5p
- hsa-miR-6794-5p
- hsa-miR-6798-3p
- hsa-miR-6870-5p
- hsa-miR-6876-5p
- hsa-miR-6885-3p
- hsa-miR-7111-5p
- hsa-miR-758-5p
- hsa-miR-8085
- hsa-miR-873-5p
- hsa-miR-9-5p
- hsa-miR-92a-3p

microRNA set: UBE4B
